Gene set: PMC1386115__F3
Species: Homo sapiens
Database: Harmonizome dataset PFOCR Pathway Figure Associations 2023
Description: Integration of lipid metabolic and inflammatory signaling in macrophages by LXRs (Pathway Figure Optical Character Recognition, )
Study: PMC1386115
Link: https://pfocr.wikipathways.org/figures/PMC1386115__F3.html
Set type: pathway

Genes (8):
ABCA1, ABCG1, IRF3, MMP9, NOD2, TLR3, TLR4, TNF
